# Atrial fibrillation familial

Organism: Homo sapiens
Source: Enrichr library Rare Diseases AutoRIF Gene Lists
Set type: genes associated with a disease
Resource: https://amp.pharm.mssm.edu/geneshot/

Genes (114):
NPS RYR2 ACTN2 REN INA TEC SCN5A TFPI HSPB1 KCNA5 BTK MAF CYP4F2 MIF GJA5 ACE FH CACNA1C TTN PAH VKORC1 HP BID GGCX AFP
NLRP3 KCND2 CBLIF MAK CYP2D6 NPPA RHO PRKAG2 LMNA SCD ERG CRP KCNJ5 TTPA KCNE4 TERT RYR3 KCNE2 KCNQ1 SLC22A1 RHD KCND3 KCNH2 SRC KCNJ2
TRPM7 TNNI3K AHR CYP2C9 CREM MYH7 NAV1 BAD CAV1 KCNE5 MYL4 PITX2 MSC CA2 GATA5 PTS GATA6 CCS PURA EMD TF CNP ABCB1 SCN1B GAN
CFP RYR1 SLCO1B3 GATA4 MYBPC3 HEY2 ATR TNNT2 ANK2 NODAL BAX KCNE3 CASQ2 TBX5 APCS NUCLEOLIN BCR CAD TNF CYP11B2 HCN4 KCNE1 CHIA OAT RETN
NKX2-5 MTHFR TGFB1 CIC ATF3 APP TLE5 TNNI3 FAP TTR TG IL33R MAL KIN
